Clemastine
Homo sapiens, Harmonizome dataset HMDB Metabolites of Enzymes

2-[(2R)-1-Methylpyrrolidin-2-yl]ethanol in which the hydrogen of the hydroxy group is substituted by a 1-(4-chlorophenyl)-1-phenylethyl group (R configuration). An antihistamine with antimuscarinic and moderate sedative properties, it is used as its fumarate salt for the symptomatic relief of allergic conditions such as rhinitis, urticaria, conjunctivitis and in pruritic (severe itching) skin conditions. (Chemical Entities of Biological Interest Ontology, CHEBI_3738)

Link: http://www.hmdb.ca/metabolites/HMDB14428
Set type: metabolite
Association: protein-metabolite associations by manual literature curation
Measurement: association by literature curation

Genes (3):
- HRH1 (histamine receptor H1)
- CYP3A4 (cytochrome P450 family 3 subfamily A member 4)
- CYP2D6 (cytochrome P450 family 2 subfamily D member 6 (gene/pseudogene))
